Organism: Mus musculus
Source: Gene Ontology annotations
Aspect: biological process
Evidence codes: IDA direct assay; ISO sequence orthology

Genes annotated directly (2):
- Arl6ip5 (ADP-ribosylation factor-like 6 interacting protein 5): involved in, IDA PMID:18684713
- Tnf (tumor necrosis factor): involved in, ISO

GO term: negative regulation of L-glutamate import across plasma membrane
Any process that stops, prevents or reduces the frequency, rate or extent of L-glutamate import into a cell.
Identifier: GO:0002037
Synonyms: down regulation of L-glutamate import; down-regulation of L-glutamate import; downregulation of L-glutamate import
Parent terms: is a regulation of L-glutamate import across plasma membrane; is a negative regulation of organic acid transport; is a negative regulation of transmembrane transport; is a negative regulation of amino acid transport
Regulates: negatively regulates L-glutamate import across plasma membrane
